Organism: Rattus norvegicus
Source: Alliance of Genome Resources disease annotations
Evidence codes: IEA electronic annotation

Associated genes (1):
- Glb1 (galactosidase, beta 1): implicated via orthology, IEA based on GLB1 (Hsa)

Disease: GM1 gangliosidosis type 2
A GM1 gangliosidosis that is characterized by slowly progressive generalized neurodegeneration and mild skeletal changes, with onset between 7 months and 3 years of age.
Identifier: DOID:0080501
Synonyms: generalized GM1 gangliosidosis, juvenile type; generalized GM1 gangliosidosis, late-infantile type; generalized GM1 gangliosidosis, type 2; generalized GM1 gangliosidosis, type II; GM1G2; GM1-gangliosidosis, type II
Parent terms: is a GM1 gangliosidosis
